NOTO (notochord homeobox)
Homo sapiens, ChEA3 tissue library, ovary

Content: genes co-expressed with the factor in samples of this tissue

Co-expressed genes (300):
RP11-434I12.5, RP11-76E16.2, ERICH4, RP11-529H20.3, ABC7-481722F1.1, MTCYBP11, OR11Q1P, SPMIP9, ARL2BPP3, PES1P1, RP11-349A22.2, DNM1P30, ASS1P4, OR5L1, RP1-20N18.4, RABEPKP1, RP11-440I14.4, IPPKP1, OR4K3, PSMC1P6, RP11-96L14.8, RP11-497J7.2, ANKRD54P1, GS1-388B5.4, OR8A2P,
NEU2, RPS4XP4, RP11-475I24.7, LMAN1L, ABCD1P4, AC079781.8, RP11-528A10.1, KRT19P3, OPN1MW, CHRNA3, MTCO1P54, RP11-640N20.6, RP11-74E24.2, AC017104.4, OR6N1, TMEM74B, RPL26P19, RP11-545A16.3, RP4-614C10.5, RP11-12M9.3, KCNK16, RP11-1166P10.6, RP11-30M20.1, RBPMS2P1, AC125238.3,
ACP7, DUX4L34, RCC2P5, BNIP3P20, RP11-298C3.2, UNGP3, LRIT2, IGSF21, CACNG2, FKBP4P7, TSPY5P, CTD-2550O8.7, EIF4BP8, FCER2, RP11-820K3.2, PABPC1P13, RP11-356O24.1, RP11-261C10.7, PPP1R26P4, FTLP10, RP5-988G15.1, AC004899.3, PLN, AMZ2P1, TPT1P12,
TSGA10IP, RP11-109P14.2, ARHGAP36, MICOS10-NBL1, H2BC16P, RP11-167N4.5, SLC25A1P3, HSDL1, MAPK14, TUBBP6, RP11-345J4.3, RP11-292B8.2, RP11-402P6.9, CEACAMP11, FAM186B, IL40, AC020983.5, GRIN1, IGKV1D-12, KLK2, PSAT1P4, NACA2, ADH5P3, MOGAT3, MAPK8IP2,
RP11-638L3.4, MRPL9P1, RPL19P20, AC000077.2, UBE2QL1, CTRB2, AC068491.3, HSFX2, RP11-552J9.14, ZKSCAN7, BRINP1, POLR2J4, EIF4A2P5, C5AR2, GS1-590J6.2, LARP1BP2, PCGF6, PPP6R1, HSPB9, OR1F12P, FAM222A, RPGR, CH17-125A10.1, DLGAP4, LPAR5,
AC090283.3, AC136289.1, RP11-347C12.3, TRGV9, RPL7P22, PKD2, YBX1P4, TPRN, NARS1P2, AUH, TMBIM7P, CD300LG, PRSS40A, FAM234A, FAM24A, RBM8B, PROKR1, NANOGP7, OR8B3, PPARGC1B, RP11-10D7.5, RP4-791K14.2, RPL5P1, PRAMENP, RAB5B,
PPFIBP2, INKA2, TRIM56, RAD54L2, PRR9, NLK, LYPLA2P2, SMIM31, TAAR8, CDH26, RP3-359N14.1, SHH, HAND2, DNAAF6, ZBTB4, RP11-128B16.5, OR4A21P, CRX, HRH2, LTO1, ST8SIA3, ZGPAT, CCNB3P1, RNF113B, SNTG1,
RP3-382I10.3, HOXC4, BRD7P6, RP11-402L1.12, CTB-60B18.23, RNFT2, ABC7-42418200C9.1, ST3GAL1P1, RAB15, ALG1L2, CDCP2, CCL15, ARID5A, SLC25A44, RP11-542C16.2, RP11-56P9.8, FMN1, KRT18P16, DDX3P3, DAGLA, NMUR1, TNR, CNPY4, OR9G9, RP11-164C12.1,
WDR31, CH17-60O17.7, RP11-434D2.9, MGC2752, AC064836.3, NAPSA, AC068044.1, RP11-86K22.1, RP11-390K5.1, CERKL, AL353662.1, PPP1R14D, RP11-644F5.15, REG4, RP11-56P9.10, ZNF677, AC002985.3, TRIM26, FOXA1, RP11-214N16.2, LRRC74BNL, OR4F16, OR4F29, SHC1P2, RP11-561C5.4,
TESMIN, EBPL, C22orf15, GARIN5A, EPHA6, HEXIM1, SLC25A6P5, FEZ1, FRMD3, PRUNE1P1, CEACAM19, CTD-2542C24.2, IGKV2OR22-4, CALCOCO2, RLN1, BLACE, METRNL, ETV7, COMMD5, IQCE, CATIP, A4GALT, ARMC3, ZSWIM7, HEYL,
AGAP13P, STYXL2, RPL34P26, CAPN15, ALOXE3, RP11-81A22.5, SYBU, RP11-73M18.11, HSPA8P5, AC037459.4, R3HCC1, RWDD4P1, TIGD3, DISC1, AP1B1, IGSF1, TRIM61, MTND3P2, TMIE, RP11-54D18.2, LHX5, FOXD4L6, SLC35G5, RP11-307A17.2, RP11-798K23.3,
PLA2G7, SOST, FBXO48, FAM74A4, UPK2, HOXC6, HMGB3P15, FAM163A, CTD-2272G21.2, SALL4P2, RPH3A, KCTD19, RP1-296G17.3, CLEC11A, SUPT16HP1, PARVG, CENPB, TRADD, LRRC37A5P, MEF2A, CTA-351J1.1, KCNRG, TMEM231, CA8, ZNF485
